Inh L1 PAX6 CHRFAM7A - Brain
Homo sapiens, Enrichr library HuBMAP ASCTplusB augmented 2022

Set type: marker genes of a cell type
Resource: https://hubmapconsortium.github.io/ccf-asct-reporter/

Genes (103):
ADAM22, ADCY1, ADGRB3, ADGRL3, AFF2, AK9, ANK2, AP4S1, ARL10, BRINP1, BSN, CADM3, CCDC30, CDH10, CDO1, CFAP92, CHRNA7, CHRNB2, CNR1, CNTN1, CSPG4P12, CSRNP3, CTNND2, DAAM1, DAB1,
DCLK1, DDHD1, DMAC2L, DOK6, DUSP26, DZANK1, FAM131B, FAM227A, FAXC, FBXL20, FGF13, FNDC5, GALNT17, GAP43, GRIA1, GUCY1A2, KBTBD11, KIF5C, LIN7A, LINC01539, MAP2, MAPK10, NAP1L3, NELL2, NLGN4X,
NOL4, NRCAM, NSG2, NTRK2, NTRK3, NUDT10, NXPH1, OPCML, PDZD4, PHYHIPL, PKMP3, PLXNA4, PSD2, RAB3C, RAB6B, RAB9B, RGS8, RNFT2, ROBO2, RP11-111M22.2, SCAI, SCG3, SH3GL2, SLC16A14, SLC35F1,
SMIM10L2A, SMIM17, SMIM8, SORCS3, STOX2, SUZ12P1, TMEM151B, TMEM178A, TMEM178B, TTBK1, TVP23A, UBE2QL1, UNC13A, UNC5D, ZBTB8B, ZC3H8, ZCCHC12, ZDHHC15, ZFP14, ZMAT4, ZNF445, ZNF470, ZNF519, ZNF554, ZNF713,
ZNF774, ZNF793, ZNF8
